Organism: Mus musculus
Source: Gene Ontology annotations
Aspect: biological process
Evidence codes: IBA biological aspect of ancestor; IDA direct assay; IEA electronic annotation; IMP mutant phenotype; ISO sequence orthology; ISS sequence or structural similarity; TAS traceable author statement

Genes annotated directly (18):
- Mt3 (metallothionein 3): involved in, IDA (occurs in CA1 field of hippocampus) PMID:21359432
- Slc30a1: acts upstream of or within, ISO PMID:7882967 | involved in, IDA PMID:15451416; IMP PMID:39422023; ISO; IEA
- Slc30a2: involved in, ISO
- Slc30a5: acts upstream of or within, ISO PMID:11937503 | involved in, IEA; ISO
- Slc30a6: acts upstream of or within, IDA PMID:11997387 | involved in, IBA
- Slc30a7: acts upstream of or within, IDA PMID:12446736 | involved in, IEA
- Slc30a8: involved in, IEA; ISO
- Slc30a9: involved in, IEA; ISS; IBA; ISO
- Slc39a1: acts upstream of or within, IDA PMID:14525987
- Slc39a13 (solute carrier family 39 (metal ion transporter), member 13): involved in, ISS; IEA; ISO
- Slc39a14: acts upstream of or within, IDA PMID:16950869
- Slc39a2: acts upstream of or within, IDA PMID:14525987
- Slc39a3: acts upstream of or within, IDA PMID:14525987
- Slc39a4: acts upstream of or within, IDA PMID:12801924; IDA PMID:14612438
- Slc39a5 (solute carrier family 39 (metal ion transporter), member 5): acts upstream of or within, TAS PMID:15358787 | involved in, IDA PMID:15322118
- Slc39a8 (solute carrier family 39 (metal ion transporter), member 8): involved in, ISS; IEA; ISO
- Slc39a9: involved in, IEA
- Trpm7 (transient receptor potential cation channel, subfamily M, member 7): involved in, IDA PMID:28696294

Further genes annotated to more specific terms (17):
Ap3b1, Ap3b2, Ap3d1, Slc11a1, Slc11a2, Slc1a1, Slc30a10, Slc30a3, Slc30a4, Slc39a10, Slc39a11, Slc39a12, Slc39a6, Slc39a7, Tmem163, Trpm2, Trpm3

GO term: zinc ion transport
The directed movement of zinc (Zn II) ions into, out of or within a cell, or between cells, by means of some agent such as a transporter or pore.
Identifier: GO:0006829
Synonyms: zinc II ion transport; zinc transport
Parent terms: is a transition metal ion transport
Child terms with annotated genes: zinc ion transmembrane transport (34)
